# epidermis (part 1 of 2)

Organism: Danio rerio
Source: Alliance of Genome Resources curated wild-type expression
Aspect: zebrafish anatomy

A cellular, multilayered epithelium derived from the ectoderm. Zebrafish epidermis consists only of living cells unlike terrestrial vertebrates in which dead, keratinized cells are present.

Genes expressed here (418):
- jupa (junction plakoglobin a): (Pharyngula:High-pec, RNA in situ); (Larval:Day 5, RNA in situ); 6 more
- s100a10b (S100 calcium binding protein A10b): (Pharyngula:High-pec, RNA in situ); (Pharyngula:Prim-15, RNA in situ); 6 more
- kera: (Segmentation:20-25 somites, RNA in situ); (Pharyngula:Prim-5, RNA in situ); 5 more
- aldh18a1: (Segmentation:26+ somites, RNA in situ); (Segmentation:20-25 somites, RNA in situ); 3 more
- fibinb: (Segmentation:26+ somites, RNA in situ); (Pharyngula:Prim-5, RNA in situ); 1 more
- lrrc17: (Pharyngula:Prim-25, RNA in situ); (Pharyngula:Prim-15, RNA in situ); 2 more
- heyl (hes related family bHLH transcription factor with YRPW motif like): (Pharyngula:Prim-5, RNA in situ); (Segmentation:26+ somites, RNA in situ); 1 more
- uap1: (Segmentation:26+ somites, RNA in situ); (Segmentation:20-25 somites, RNA in situ); 3 more
- tjp1b: (Hatching:Long-pec, RNA in situ) PMID:17632043; (Pharyngula:Prim-5, RNA in situ) PMID:17632043
- sh3gl1a: (Pharyngula:Prim-15, RNA in situ); (Pharyngula:Prim-25, RNA in situ)
- ppl (periplakin): (Pharyngula:Prim-15, RNA in situ); (Hatching:Long-pec, RNA in situ); 2 more
- galnt6: (Pharyngula:Prim-15, RNA in situ); (Pharyngula:Prim-25, RNA in situ)
- sb:cb1091: (Segmentation:26+ somites, RNA in situ); (Segmentation:20-25 somites, RNA in situ); 1 more
- fosab: (Larval:Day 4, RNA in situ) PMID:36077499; (Pharyngula:Prim-5, RNA in situ) PMID:36077499
- gmds (GDP-mannose 4,6-dehydratase): (Pharyngula:Prim-5, RNA in situ) PMID:34400136
- atp6ap1b: (Pharyngula:High-pec, RNA in situ); (Pharyngula:Prim-25, RNA in situ); 2 more
- rnf128a (ring finger protein 128a): (Segmentation:26+ somites, RNA in situ); (Segmentation:20-25 somites, RNA in situ); 1 more
- fn1b: (Segmentation:20-25 somites, RNA in situ); (Pharyngula:Prim-25, RNA in situ); 5 more
- pvrl2l: (Segmentation:20-25 somites, RNA in situ); (Segmentation:26+ somites, RNA in situ); 1 more
- pah: (Pharyngula:Prim-25, RNA in situ); (Pharyngula:Prim-15, RNA in situ); 5 more
- myh9a: (Pharyngula:Prim-25, RNA in situ) PMID:23665442
- cfl1l: (Pharyngula:Prim-5, RNA in situ); (Pharyngula:Prim-25, RNA in situ); 5 more
- tomm22: (Pharyngula:High-pec, RNA in situ); (Pharyngula:Prim-25, RNA in situ); 5 more
- bmp6: (Pharyngula:Prim-25, RNA in situ); (Pharyngula:Prim-15, RNA in situ); 5 more
- col12a1a: (Pharyngula:Prim-5, immunohistochemistry) PMID:18983916; (Larval:Protruding-mouth, immunohistochemistry) PMID:18983916; 1 more
- pcdh7b: (Segmentation:26+ somites, RNA in situ); (Pharyngula:Prim-5, RNA in situ); 3 more
- dkk1b: (Pharyngula:Prim-5, RNA in situ) PMID:22669824
- gsta.1: (Segmentation:26+ somites, RNA in situ); (Segmentation:20-25 somites, RNA in situ); 1 more
- lamb1a (laminin subunit beta 1a): (Segmentation:20-25 somites, RNA in situ); (Segmentation:26+ somites, RNA in situ); 3 more
- chs1: (Adult, expression assay) PMID:25772447
- gyg1b: (Hatching:Long-pec, RNA in situ); (Pharyngula:High-pec, RNA in situ)
- lamc1 (laminin subunit gamma 1): (Hatching:Long-pec, RNA in situ); (Pharyngula:High-pec, RNA in situ); 5 more
- cxcr4a: (Segmentation:26+ somites, RNA in situ); (Segmentation:20-25 somites, RNA in situ); 3 more
- pak2a: (Segmentation:26+ somites, RNA in situ); (Pharyngula:Prim-15, RNA in situ); 6 more
- myhz1.1: (Pharyngula:Prim-5, RNA in situ)
- dnajc3a: (Pharyngula:Prim-15, RNA in situ); (Segmentation:20-25 somites, RNA in situ); 3 more
- bambib (BMP and activin membrane bound inhibitor b): (Pharyngula:Prim-5, RNA in situ); (Segmentation:20-25 somites, RNA in situ); 1 more
- scinla: (Hatching:Long-pec, RNA in situ); (Pharyngula:Prim-25, RNA in situ); 1 more
- cavin2b: (Segmentation:20-25 somites, RNA in situ); (Hatching:Long-pec, RNA in situ); 5 more
- xbp1: (Segmentation:26+ somites, RNA in situ); (Pharyngula:Prim-15, RNA in situ); 3 more
- gpc1b: (Segmentation:20-25 somites, RNA in situ); (Segmentation:26+ somites, RNA in situ); 5 more
- esrp2: (Pharyngula:Prim-5, RNA in situ) PMID:29180615
- fuca1.1: (Pharyngula:Prim-25, RNA in situ); (Segmentation:20-25 somites, RNA in situ); 3 more
- dnase1l4.1: (Pharyngula:Prim-5, RNA in situ); (Segmentation:20-25 somites, RNA in situ); 3 more
- im:7159451: (Segmentation:26+ somites, RNA in situ); (Pharyngula:Prim-5, RNA in situ); 1 more
- tpst1: (Segmentation:26+ somites, RNA in situ); (Pharyngula:Prim-15, RNA in situ); 3 more
- lypc: (Larval:Protruding-mouth, RNA in situ) PMID:26278158
- evplb: (Hatching:Long-pec, RNA in situ); (Pharyngula:Prim-25, RNA in situ); 1 more
- coro1ca: (Pharyngula:Prim-15, RNA in situ); (Segmentation:20-25 somites, RNA in situ); 3 more
- krt5: (Larval:Day 6, RT-PCR) PMID:21191402; (Juvenile:Days 45-89, RT-PCR) PMID:21191402; 6 more
- col11a1a: (Pharyngula:Prim-15, RNA in situ); (Segmentation:26+ somites, RNA in situ); 5 more
- fah: (Hatching:Long-pec, RNA in situ); (Pharyngula:Prim-15, RNA in situ); 3 more
- f11r.2: (Pharyngula:Prim-5, RNA in situ) PMID:22815827
- rhbg: (Pharyngula:Prim-25, RNA in situ); (Larval:Day 5, RNA in situ); 3 more
- postnb: (Pharyngula:High-pec, RNA in situ); (Larval:Day 5, RNA in situ); 7 more
- asph: (Pharyngula:Prim-15, RNA in situ); (Pharyngula:Prim-5, RNA in situ); 3 more
- aldh2.2: (Pharyngula:High-pec, RNA in situ); (Hatching:Long-pec, RNA in situ)
- cyp26a1: (Pharyngula:High-pec, RNA in situ); (Hatching:Long-pec, RNA in situ); 5 more
- cyriba: (Pharyngula:Prim-5, RNA in situ); (Segmentation:26+ somites, RNA in situ); 5 more
- cd151: (Segmentation:20-25 somites, RNA in situ); (Segmentation:26+ somites, RNA in situ); 3 more
- col4a6: (Pharyngula:Prim-5, RNA in situ) PMID:41092388; (Hatching:Long-pec, RNA in situ) PMID:41092388
- epb41l3b: (Pharyngula:Prim-25, RNA in situ); (Pharyngula:Prim-15, RNA in situ)
- naalad2: (Segmentation:20-25 somites, RNA in situ); (Pharyngula:Prim-25, RNA in situ); 3 more
- sb:cb429: (Segmentation:20-25 somites, RNA in situ); (Segmentation:26+ somites, RNA in situ); 3 more
- dspb: (Pharyngula:Prim-5, RNA in situ) PMID:29522173; (Hatching:Long-pec, RNA in situ) PMID:29522173; 1 more
- capn2l: (Pharyngula:Prim-5, RNA in situ); (Segmentation:26+ somites, RNA in situ); 5 more
- acad11: (Hatching:Long-pec, RNA in situ); (Larval:Day 5, RNA in situ); 1 more
- septin9a: (Segmentation:26+ somites, RNA in situ); (Pharyngula:Prim-15, RNA in situ); 5 more
- ncor1: (Hatching:Long-pec, RNA in situ) PMID:18193022
- fmoda: (Pharyngula:High-pec, RNA in situ); (Pharyngula:Prim-15, RNA in situ); 6 more
- sqstm1: (Pharyngula:High-pec, RNA in situ); (Hatching:Long-pec, RNA in situ)
- abcb5: (Larval:Day 5, RNA in situ)
- myo1eb: (Pharyngula:Prim-5, RNA in situ); (Segmentation:20-25 somites, RNA in situ); 5 more
- tbx18: (Segmentation:26+ somites, RNA in situ); (Pharyngula:Prim-5, RNA in situ); 5 more
- esr2a (estrogen receptor 2a): (Juvenile:Days 30-44, RNA in situ) PMID:16929533; (Larval:Days 21-29, RNA in situ) PMID:16929533; 1 more
- pacsin3: (Hatching:Long-pec, RNA in situ); (Pharyngula:High-pec, RNA in situ)
- sb:eu1555: (Segmentation:26+ somites, RNA in situ); (Segmentation:20-25 somites, RNA in situ); 3 more
- kcnj1a.1 (potassium inwardly rectifying channel subfamily J member 1a, tandem duplicate 1): (Pharyngula:Prim-5, RNA in situ) PMID:17375188
- vaspb: (Segmentation:26+ somites, RNA in situ); (Pharyngula:Prim-25, RNA in situ); 3 more
- tjp2a: (Pharyngula:Prim-5, RNA in situ) PMID:17632043; (Hatching:Long-pec, RNA in situ) PMID:17632043
- bambia: (Segmentation:26+ somites, RNA in situ); (Pharyngula:Prim-5, RNA in situ); 3 more
- smoc2: (Pharyngula:Prim-25, RNA in situ); (Pharyngula:Prim-5, RNA in situ); 5 more
- oclna: (Pharyngula:High-pec, RNA in situ); (Pharyngula:Prim-5, RNA in situ); 3 more
- plcb3: (Pharyngula:Prim-15, RNA in situ); (Pharyngula:Prim-25, RNA in situ); 3 more
- sdc2 (syndecan 2): (Pharyngula:Prim-15, RNA in situ); (Segmentation:26+ somites, RNA in situ); 3 more
- msmo1: (Pharyngula:Prim-25, RNA in situ) PMID:15827125
- syne3: (Pharyngula:Prim-5, RNA in situ) PMID:21303928
- cldnb: (Pharyngula:Prim-15, RNA in situ); (Segmentation:26+ somites, RNA in situ); 3 more
- rab42b: (Pharyngula:Prim-15, RNA in situ); (Pharyngula:Prim-25, RNA in situ); 3 more
- rcn3: (Segmentation:20-25 somites, RNA in situ); (Segmentation:26+ somites, RNA in situ); 1 more
- chchd4b (coiled-coil-helix-coiled-coil-helix domain containing 4b): (Larval:Day 5, RNA in situ) PMID:30457989
- klf4 (KLF transcription factor 4): (Pharyngula:Prim-5, RNA in situ) PMID:21687630; (Hatching:Long-pec, RNA in situ) PMID:21687630
- popdc1: (Pharyngula:Prim-25, immunohistochemistry) PMID:23019331; (Pharyngula:Prim-5, immunohistochemistry) PMID:23019331; 6 more
- krt1-19d: (Adult, RT-PCR) PMID:21191402; (Larval:Days 14-20, RT-PCR) PMID:21191402; 5 more
- pawr: (Pharyngula:Prim-15, RNA in situ); (Segmentation:26+ somites, RNA in situ); 3 more
- nrg2a (neuregulin 2a): (Pharyngula:Prim-5, RNA in situ) PMID:26110643
- il6: (Larval:Protruding-mouth, RNA in situ) PMID:22107841
- im:5911856: (Segmentation:20-25 somites, RNA in situ); (Pharyngula:Prim-5, RNA in situ); 3 more
- cd164 (CD164 molecule, sialomucin): (Pharyngula:Prim-5, RNA in situ); (Segmentation:26+ somites, RNA in situ); 3 more
- nadka: (Segmentation:20-25 somites, RNA in situ); (Hatching:Long-pec, RNA in situ); 5 more
- sntb1: (Pharyngula:Prim-25, RNA in situ); (Segmentation:26+ somites, RNA in situ); 3 more
- cst14a.2: (Segmentation:20-25 somites, RNA in situ); (Pharyngula:Prim-5, RNA in situ); 3 more
- klf2b: (Segmentation:20-25 somites, RNA in situ); (Pharyngula:Prim-5, RNA in situ); 1 more
- lama5: (Pharyngula:Prim-25, RNA in situ); (Pharyngula:Prim-15, RNA in situ); 5 more
- egfl6: (Segmentation:20-25 somites, RNA in situ); (Segmentation:26+ somites, RNA in situ); 3 more
- sb:cb653: (Pharyngula:Prim-25, RNA in situ); (Segmentation:20-25 somites, RNA in situ); 5 more
- col9a2: (Hatching:Long-pec, RNA in situ); (Pharyngula:High-pec, RNA in situ)
- fmo5: (Pharyngula:Prim-25, RNA in situ); (Pharyngula:Prim-15, RNA in situ); 3 more
- tln1: (Pharyngula:Prim-15, RNA in situ); (Pharyngula:Prim-5, RNA in situ); 5 more
- itga9: (Pharyngula:Prim-25, RNA in situ); (Pharyngula:Prim-15, RNA in situ)
- mpzl2b (myelin protein zero-like 2b): (Pharyngula:Prim-25, RNA in situ); (Segmentation:26+ somites, RNA in situ); 5 more
- mmp2: (Segmentation:20-25 somites, RNA in situ); (Pharyngula:Prim-5, RNA in situ); 1 more
- fbn3: (Pharyngula:Prim-5, RNA in situ) PMID:18816837
- eef2b: (Hatching:Long-pec, RNA in situ); (Pharyngula:Prim-5, RNA in situ); 3 more
- pkp2: (Pharyngula:Prim-5, RNA in situ) PMID:18164260; (Hatching:Long-pec, RNA in situ) PMID:18164260; 1 more
- esrp1: (Pharyngula:Prim-5, RNA in situ) PMID:29180615
- wdr1: (Segmentation:26+ somites, RNA in situ); (Pharyngula:Prim-5, RNA in situ); 1 more
- alcamb (activated leukocyte cell adhesion molecule b): (Segmentation:20-25 somites, RNA in situ); (Segmentation:26+ somites, RNA in situ); 1 more
- tagln2: (Segmentation:26+ somites, RNA in situ); (Pharyngula:Prim-15, RNA in situ); 5 more
- cdh1: (Hatching:Long-pec, RNA in situ); (Segmentation:26+ somites, RNA in situ); 5 more
- pleca: (Hatching:Long-pec, RT-PCR) PMID:21191402; (Adult, RT-PCR) PMID:21191402; 21 more
- fosl2: (Larval:Day 4, RNA in situ) PMID:36077499
- agr2: (Pharyngula:Prim-5, RNA in situ); (Segmentation:20-25 somites, RNA in situ); 1 more
- rps6ka3a: (Segmentation:20-25 somites, RNA in situ); (Pharyngula:Prim-25, RNA in situ); 3 more
- slmapb (sarcolemma associated protein b): (Larval:Day 5, RNA in situ)
- lum (lumican): (Pharyngula:Prim-25, RNA in situ); (Pharyngula:Prim-15, RNA in situ)
- eef2k: (Pharyngula:High-pec, RNA in situ); (Segmentation:20-25 somites, RNA in situ); 5 more
- apoeb: (Adult, RNA in situ) PMID:16929533; (Pharyngula:Prim-25, RNA in situ); 8 more
- hpdb: (Larval:Day 5, RNA in situ); (Pharyngula:High-pec, RNA in situ); 1 more
- foxi3a: (Hatching:Long-pec, RNA in situ) PMID:16946087; (Pharyngula:Prim-5, RNA in situ) PMID:17375188; 1 more
- im:7159118: (Pharyngula:Prim-25, RNA in situ); (Pharyngula:Prim-15, RNA in situ)
- pdlim5b: (Pharyngula:Prim-25, RNA in situ); (Segmentation:26+ somites, RNA in situ); 3 more
- slc52a3-2b: (Segmentation:26+ somites, RNA in situ); (Pharyngula:Prim-5, RNA in situ); 1 more
- cxcl14: (Segmentation:26+ somites, RNA in situ); (Pharyngula:Prim-5, RNA in situ); 1 more
- prdm1a: (Pharyngula:Prim-5, RNA in situ) PMID:19123126; (Pharyngula:Prim-5, RNA in situ); 2 more
- si:ch211-217k17.8: (Hatching:Long-pec, RNA in situ); (Pharyngula:Prim-15, RNA in situ); 2 more
- prdx1 (peroxiredoxin 1): (Hatching:Long-pec, RNA in situ); (Pharyngula:High-pec, RNA in situ)
- nfkbiab: (Segmentation:20-25 somites, RNA in situ); (Pharyngula:Prim-5, RNA in situ); 3 more
- im:7151033: (Segmentation:26+ somites, RNA in situ); (Pharyngula:Prim-5, RNA in situ); 5 more
- dlc: (Pharyngula:Prim-5, RNA in situ) PMID:17375188
- fosl1a: (Hatching:Long-pec, RNA in situ) PMID:36077499
- col1a1b: (Hatching:Long-pec, RNA in situ); (Hatching:Long-pec, RNA in situ) PMID:26876635; 10 more
- bmp5: (Pharyngula:Prim-5, RNA in situ); (Segmentation:26+ somites, RNA in situ); 3 more
- elovl1b: (Pharyngula:Prim-15, RNA in situ); (Pharyngula:Prim-5, RNA in situ); 6 more
- zfp36l1b: (Pharyngula:Prim-15, RNA in situ); (Pharyngula:Prim-5, RNA in situ); 3 more
- krt91: (Pharyngula:High-pec, RNA in situ); (Hatching:Long-pec, RNA in situ); 2 more
- im:6911434 (im:6911434): (Segmentation:20-25 somites, RNA in situ); (Hatching:Long-pec, RNA in situ); 5 more
- ctnnb1: (Larval:Day 5, immunohistochemistry) PMID:15983403
- cldni: (Segmentation:26+ somites, RNA in situ); (Pharyngula:Prim-5, RNA in situ); 5 more
- anxa11a: (Segmentation:26+ somites, RNA in situ); (Pharyngula:Prim-5, RNA in situ); 1 more
- col8a1a: (Hatching:Long-pec, RNA in situ); (Larval:Day 5, RNA in situ); 2 more
- slc43a2b: (Hatching:Long-pec, RNA in situ); (Larval:Day 5, RNA in situ); 1 more
- sp8a (sp8 transcription factor a): (Pharyngula:Prim-25, RNA in situ); (Pharyngula:Prim-15, RNA in situ); 3 more
- col14a1a: (Segmentation:20-25 somites, RNA in situ); (Segmentation:26+ somites, RNA in situ); 2 more
- dlx2a: (Segmentation:20-25 somites, RNA in situ); (Pharyngula:Prim-25, RNA in situ); 3 more
- erbb3a: (Pharyngula:Prim-15, RNA in situ) PMID:26110643
- nherf1a: (Hatching:Long-pec, RNA in situ); (Pharyngula:High-pec, RNA in situ); 5 more
- il6st: (Larval:Protruding-mouth, RNA in situ) PMID:22107841
- rps2: (Pharyngula:Prim-5, RNA in situ)
- zgc:174890: (Pharyngula:Prim-25, RNA in situ); (Pharyngula:High-pec, RNA in situ); 2 more
- il6r: (Larval:Protruding-mouth, RNA in situ) PMID:22107841
- selenow1: (Segmentation:26+ somites, RNA in situ); (Pharyngula:Prim-5, RNA in situ); 3 more
- f11r.1: (Pharyngula:Prim-25, RNA in situ); (Segmentation:26+ somites, RNA in situ); 8 more
- cldn8.2: (Pharyngula:Prim-15, RNA in situ); (Hatching:Long-pec, RNA in situ); 2 more
- padi2: (Pharyngula:High-pec, RNA in situ); (Pharyngula:Prim-5, RNA in situ); 5 more
- edn3b: (Pharyngula:Prim-5, RNA in situ) PMID:24857848; (Hatching:Long-pec, RNA in situ) PMID:24857848
- phlda2: (Segmentation:20-25 somites, RNA in situ); (Pharyngula:Prim-5, RNA in situ); 1 more
- col4a5: (Pharyngula:Prim-15, RNA in situ); (Pharyngula:High-pec, RNA in situ); 6 more
- zgc:113054: (Segmentation:20-25 somites, RNA in situ); (Pharyngula:Prim-5, RNA in situ); 3 more
- mep1ba: (Adult, immunohistochemistry) PMID:20098618; (Adult, RT-PCR) PMID:17516848
- rdh8a: (Hatching:Long-pec, RNA in situ); (Pharyngula:High-pec, RNA in situ)
- pdia5: (Segmentation:26+ somites, RNA in situ); (Segmentation:20-25 somites, RNA in situ); 1 more
- fkbp10b: (Segmentation:26+ somites, RNA in situ); (Pharyngula:Prim-5, RNA in situ); 2 more
- fut9d: (Hatching:Long-pec, RNA in situ); (Pharyngula:Prim-25, RNA in situ); 2 more
- eppk1: (Pharyngula:Prim-15, RNA in situ); (Pharyngula:Prim-25, RNA in situ)
- eef1a1l1 (eukaryotic translation elongation factor 1 alpha 1, like 1): (Pharyngula:Prim-25, RNA in situ); (Larval:Day 5, RNA in situ); 3 more
- idh1: (Segmentation:26+ somites, RNA in situ); (Pharyngula:High-pec, RNA in situ); 5 more
- im:7150988: (Pharyngula:Prim-25, RNA in situ); (Pharyngula:Prim-15, RNA in situ); 3 more
- dst: (Larval:Days 21-29, RT-PCR) PMID:21191402; (Larval:Day 6, RT-PCR) PMID:21191402; 5 more
- col28a1b: (Adult, immunohistochemistry) PMID:26235539
- tmed9: (Segmentation:20-25 somites, RNA in situ); (Pharyngula:Prim-5, RNA in situ); 1 more
- cdc42ep3: (Segmentation:20-25 somites, RNA in situ); (Segmentation:26+ somites, RNA in situ); 1 more
- si:ch211-202f3.3: (Pharyngula:High-pec, RNA in situ); (Pharyngula:Prim-5, RNA in situ); 5 more
- iqgap1: (Hatching:Long-pec, RNA in situ) PMID:26286209; (Pharyngula:Prim-25, RNA in situ) PMID:26286209
- mep1a.2: (Adult, RT-PCR) PMID:17516848
- pitpnc1b: (Segmentation:26+ somites, RNA in situ); (Pharyngula:Prim-25, RNA in situ); 3 more
- serp1: (Segmentation:20-25 somites, RNA in situ); (Segmentation:26+ somites, RNA in situ); 1 more
- krt1-19e: (Pharyngula:High-pec, RNA in situ); (Segmentation:26+ somites, RNA in situ); 6 more
- slc25a24: (Pharyngula:Prim-5, RNA in situ); (Segmentation:20-25 somites, RNA in situ); 1 more
- mdh1aa: (Pharyngula:Prim-25, RNA in situ); (Pharyngula:Prim-15, RNA in situ)
- msx3: (Hatching:Long-pec, RNA in situ) PMID:26110643
- ftr82: (Segmentation:26+ somites, RNA in situ); (Pharyngula:Prim-5, RNA in situ); 1 more
- col1a1a: (Pharyngula:Prim-25, RNA in situ); (Segmentation:20-25 somites, RNA in situ); 10 more
- krt97: (Segmentation:20-25 somites, RNA in situ); (Segmentation:26+ somites, RNA in situ); 5 more
- ovol1a: (Pharyngula:Prim-15, RNA in situ); (Pharyngula:Prim-25, RNA in situ)
- entpd1: (Segmentation:26+ somites, RNA in situ); (Segmentation:20-25 somites, RNA in situ); 1 more
- lye: (Larval:Protruding-mouth, RNA in situ) PMID:22415300; (Hatching:Long-pec, RNA in situ) PMID:22415300; 1 more
- sparc: (Pharyngula:Prim-15, RNA in situ); (Segmentation:20-25 somites, RNA in situ); 5 more
- bmp2b: (Pharyngula:Prim-25, RNA in situ); (Pharyngula:Prim-15, RNA in situ); 4 more
- prrx1a: (Hatching:Long-pec, RNA in situ); (Segmentation:20-25 somites, RNA in situ); 5 more
- unc5b: (Pharyngula:Prim-5, RNA in situ); (Segmentation:26+ somites, RNA in situ); 1 more
- trpm7: (Pharyngula:Prim-5, RNA in situ) PMID:17375188
- col7a1l: (Segmentation:26+ somites, RNA in situ); (Pharyngula:Prim-25, RNA in situ); 3 more
- cyp2k16: (Pharyngula:Prim-5, RNA in situ); (Segmentation:26+ somites, RNA in situ); 1 more
- slc4a2b: (Pharyngula:Prim-15, RNA in situ); (Hatching:Long-pec, RNA in situ); 2 more
- surf4l (surfeit 4, like): (Segmentation:26+ somites, RNA in situ); (Pharyngula:Prim-5, RNA in situ); 1 more
- zranb2: (Adult, RT-PCR) PMID:26740623; (Pharyngula:Prim-5, immunohistochemistry) PMID:26740623
- camk2d1: (Pharyngula:Prim-5, RNA in situ) PMID:17103413
- slc25a55a: (Pharyngula:Prim-25, RNA in situ); (Pharyngula:Prim-15, RNA in situ)
- stxbp2: (Pharyngula:Prim-5, RNA in situ); (Pharyngula:Prim-15, RNA in situ); 3 more

Identifier: ZFA:0000105
Parent terms: is a anatomical entity; is a epithelium; part of integument
Child terms with annotated genes: epidermal superficial stratum (16); epidermal basal stratum (10)
